Organism: Xenopus laevis
Source: Alliance of Genome Resources disease annotations
Evidence codes: IEA electronic annotation

Associated genes (2):
- vcp.L (valosin containing protein L homeolog): implicated via orthology, IEA based on VCP (Hsa)
- vcp.S (valosin containing protein S homeolog): implicated via orthology, IEA based on VCP (Hsa)

Disease: Charcot-Marie-Tooth disease type 2Y
A Charcot-Marie-Tooth disease type 2 that has material basis in heterozygous mutation in the VCP gene on chromosome 9p13.
Identifier: DOID:0110168
Synonyms: autosomal dominant axonal Charcot-Marie-Tooth type 2Y; autosomal dominant Charcot-Marie-Tooth disease type 2 due to VCP mutation; CHARCOT-MARIE-TOOTH DISEASE, AXONAL, AUTOSOMAL DOMINANT, TYPE 2Y; Charcot-Marie-Tooth Disease, Axonal, Type 2Y; Charcot-Marie-Tooth neuropathy type 2Y; CMT2 due to VCP mutation
Parent terms: is a Charcot-Marie-Tooth disease type 2; is a autosomal dominant disease
